# Negative regulators of DDX58/IFIH1 signaling

Organism: Homo sapiens
Source: miEAA, miRPathDB Reactome mature

microRNAs (18):
hsa-miR-106b-5p hsa-miR-130a-3p hsa-miR-130b-3p hsa-miR-17-5p hsa-miR-193a-5p hsa-miR-200b-3p hsa-miR-200c-3p hsa-miR-20a-5p hsa-miR-20b-5p hsa-miR-301a-3p hsa-miR-301b-3p hsa-miR-3666 hsa-miR-4295 hsa-miR-454-3p hsa-miR-519d-3p hsa-miR-653-5p hsa-miR-6716-5p hsa-miR-6730-5p
